Set: PMC2899674__F1
Species: Homo sapiens
Database: Harmonizome dataset PFOCR Pathway Figure Associations 2023
Description: Molecular pathway for arterial, venous and lymphatic cell fate determination in vertebrate embryo (Pathway Figure Optical Character Recognition, )
Study: PMC2899674
Link: https://pfocr.wikipathways.org/figures/PMC2899674__F1.html
Set type: pathway

Genes (8):
FOXC1, EPHB4, SOX7, HEY2, HEY1, SOX18, FOXC2, PROX1
